protein K6-linked ubiquitination
Canis lupus familiaris, Gene Ontology annotations

A protein ubiquitination process in which a polymer of ubiquitin, formed by linkages between lysine residues at position 6 of the ubiquitin monomers, is added to a protein. K6-linked ubiquitination is involved in DNA repair.

Identifier: GO:0085020
Synonyms: protein K6-linked polyubiquitination
Parent terms: is a protein polyubiquitination
Aspect: biological process
Evidence codes: IEA electronic annotation; ISS sequence or structural similarity

Genes annotated directly (1):
- BRCA1 (BRCA1 DNA repair associated): involved in, IEA; ISS

Genes annotated directly: involved in, IEA (14):
BARD1, LOC102156002, MTPN, PRKN, RNF14, RNF144A, RNF25, RNF6, TNKS2, TRIM21, UBE2J2, UBE2S, UBE2T, WDR24
